Organism: Homo sapiens
Source: ChEA3 tissue library, heart
Content: genes co-expressed with the factor in samples of this tissue

Co-expressed genes (300):
ZNF430, GPALPP1, AGO3, PHC3, ASB3, ZNF791, ZNF527, PDS5B, ZBTB8B, MOGAT3, ATAD2B, AKAP5, HOOK3, CENPC, MTPAP, ZKSCAN3, MRPL42, BTBD7, CEP350, SENP7, USP8, KRABD5, ESCO1, ZNF595, ELF2,
ZNF426, BDP1, ZNF788P, TMEM33, RNF168, CDKAL1, SMAD2, ZFP14, LRRC57, ICE2, MSL2, ZNF451, ZNF551, ZNF431, SCYL3, SRFBP1, ZNF268, ZNF483, CACUL1, ZBED6, FAM135A, ZNF721, ZNF562, LIFR, NIPBL,
STK3, ARID4B, TBC1D32, ZNF644, HINFP, ZNF250, ZNF708, GDAP2, ZFP82, SLC60A2, ZNF107, OTULIN, CRNKL1, UBXN7, EMSY, TADA2A, HELB, OR7E94P, SPATA6, ZNF26, MAPK8, ZNF141, SP4, RAPGEF6, REV3L,
DENND4C, MAGI3, MAS1, TRMT10B, GON4L, RP11-382A20.3, TMEM213, MPLKIP, ARFGEF1, PLCB1, MITD1, MED17, HNRNPA1P54, GPATCH2, GK5, ZPR1, UBN2, ZNF254, TRAPPC2, ARL17B, SETX, ZBTB10, CLHC1, RSBN1, PRRG4,
TCF4, MAP3K2, PDE6A, ZNF557, ZNF207, NAA16, RAB33B, TCEANC2, MYO9A, TBCCD1, NUFIP2, ZNF445, ANGEL2, THUMPD1, CHD2, RUFY3, KDM5A, ZNF678, ZNF101, RHBG, TMEM192, PAPOLG, MORC3, LIN54, MKLN1,
CREG2, AHCTF1, JMJD1C, ARID2, KCNG4, CCNH, SCAF8, PRR3, XIAP, SAG, SCAF11, GINS3, TNRC6B, KIR3DX1, SENP5, MYT1L, MIS18BP1, CHD9, LMBR1, ZNF507, CRX, MLH3, RANBP2, PIK3C3, MBD5,
CNKSR3, ZBTB25, CEP43, GRAMD4P3, BCL2L14, MEGF11, RAPGEF2, ASXL2, TUT4, ST8SIA4, TMEM212, NOL9, SMAD5, ZNF726, MTMR12, MEIOC, GXYLT1, SPICE1, GPBP1, RNFT2, RBM26, FBXO22, CNOT6L, ZNF543, ZNF587,
SMG1P3, RBBP5, BIRC6, ZNF226, AC073065.3, PIBF1, RBMS3, ZFYVE16, MAN1A2, SETD2, AASDH, NPFFR1, MDM4, TBC1D8B, C9orf85, NPHP3, ZNF138, PWWP2A, CA5A, RUFY2, RP5-1198O20.5, GIGYF2, KLF12, ZNF570, MRPS17P1,
TRAF6, LRP6, CENPP, ZNF333, CEP162, MPHOSPH9, CCL22, BMPR1A, SRBD1, VIRMA, SUZ12, LTN1, KRIT1, SWT1, ZNF81, ZNF623, ZNF776, KMT2E, FBXO45, CNTLN, LATS1, IREB2, LARP1B, PTBP3, UBR5,
BBIP1, RP11-536C10.3, YIPF6, CYP4F8, ZNF3, TBC1D5, SPATA7, RP11-169L17.3, CHD6, CSF2RA, SMC5, PCDHA4, ZNF737, INVS, ATM, PHF20, PPM1D, BLTP1, RICTOR, KIN, ZMYM1, CSPP1, WDFY3, ZNF99, ZNF548,
ERCC6L2, TTC39B, APAF1, RP11-102M11.1, NAA35, MSH3, APC, C15orf40, INO80D, UTRN, NEK1, N4BP2L2, RP11-382D8.5, IL12RB1, SLX4IP, TRPM7, CCDC122, ABRAXAS1, ZNF674, ZNF793, ZCCHC4, PAN3, SYNRG, NPAT, POFUT3,
MAP2K6, ZNF850, DDX52, LRRC28, KLRD1, POLR2D, KMT5B, PTPRG, VPS54, ZNF329, ZNF681, PPIAL4G, CRYZL1, RSF1, INSYN2A, DENND11, ZNF619, CAMSAP2, NEMF, ZBTB44, RFX3, DPH6, SLC52A1, ZNF236, RBM22P2

Transcription factor: ZBTB8A (zinc finger and BTB domain containing 8A)
